egg allergy
Homo sapiens, Rat Genome Database disease ontology annotations

A food allergy that is an allergy or hypersensitivity to dietary substances from the yolk or whites of eggs, causing an overreaction of the immune system which may lead to severe physical symptoms.

Identifier: DOID:4377
Synonyms: allergy to eggs; egg allergies; egg hypersensitivities; egg hypersensitivity
Parent terms: is a food allergy
Evidence codes: IAGP association of genotype and phenotype

Genes annotated directly (1):
- IL13 (interleukin 13): IAGP PMID:19220774
